Disease: oral submucous fibrosis
Species: Saccharomyces cerevisiae S288C
Database: Alliance of Genome Resources disease annotations
Description: A mouth disease that is characterized by juxta-epithelial inflammatory reaction and progressive fibrosis of the submucosal tissues.
Identifier: DOID:5773
Synonyms: Oral cavity Submucous Fibrosis; oral submucosal fibrosis; oral submucosal fibrosis, including of tongue; Oral Submucous Fibroses
Parent terms: is a mouth disease
Evidence codes: IEA electronic annotation

Associated genes (1):
- GTT2 (glutathione transferase GTT2): implicated via orthology, IEA based on GSTT1 (Hsa)
